Kinase: CAMKK2 (calcium/calmodulin dependent protein kinase kinase 2)
Species: Homo sapiens
Database: KEA3, PhosD.All library
Content: substrates predicted by PhosD

Predicted substrates (115):
ABI1, ABL2, AKT1, APC, ARFGEF1, ARFGEF2, ASAP1, AURKA, BIN1, BMX, BRAF, BRSK1, BRSK2, CAB39, CACNB2, CAMK1, CAMK1D, CAMK4, CAMKK2, CDC42, CDK16, CDK2, CDK4, CDK5, CLTC,
CSK, CSNK2A2, CTNNB1, DAAM1, DYRK1A, DYRK1B, EEF2K, EGFR, EIF5B, ESYT2, FMNL1, GCN1, GRB2, GRK2, GRK5, GSK3A, GSK3B, HTT, HUWE1, IRAK1, ITCH, KCNH2, LCK, LIMK1, LRRK2,
LYN, MAP3K3, MAP3K7, MAPK14, MAPK6, MARK1, MARK2, MARK3, MARK4, MTOR, MYO7A, NOXA1, NTRK1, NUAK1, NUAK2, PDPK1, PIK3C3, PIK3R4, PPP2R1A, PPP2R1B, PRKAA1, PRKAA2, PRKACA, PRKACB, PRKACG,
PRKAR1A, PRKAR1B, PRKAR2A, PRKAR2B, PRKDC, PRKX, RAB5A, RAF1, RALA, RAP1A, RAP1B, RAP1GDS1, RAPGEF2, RAPGEF3, RAPGEF4, RAPGEF6, RASA1, RASA3, RHEB, RHOA, RHOQ, RPTOR, RRAD, SBK1, SGK1,
SH3KBP1, SIK1, SIK2, SMURF1, SNRK, SORBS3, SRC, SRPK2, STK11, TRIP10, TSC2, ULK1, UVRAG, WNK1, XPOT
